Odorrana jingdongensis: curated Gene Ontology annotations
Source: UniProt-GOA
Evidence codes: EXP inferred from experiment; IDA direct assay

extracellular region (cellular component, GO:0005576)
- B3A0M8 (Esculentin-2JDa): located in, EXP PMID:22917879

defense response to Gram-negative bacterium (biological process, GO:0050829)
- B3A0M7 (Nigrocin-2JDb): involved in, IDA PMID:22917879
- B3A0M3 (Brevinin-2JD): involved in, IDA PMID:22917879
- B3A0N0 (Brevinin-1JDc): involved in, IDA PMID:22917879
- B3A0M6 (Nigrocin-2JDa): involved in, IDA PMID:22917879

defense response to Gram-positive bacterium (biological process, GO:0050830)
- B3A0M7: involved in, IDA PMID:22917879
- B3A0M3: involved in, IDA PMID:22917879
- B3A0M6: involved in, IDA PMID:22917879

defense response to fungus (biological process, GO:0050832)
- B3A0M7: involved in, IDA PMID:22917879
- B3A0M3: involved in, IDA PMID:22917879
- B3A0N0: involved in, IDA PMID:22917879
- B3A0M6: involved in, IDA PMID:22917879

hemolysis in another organism (biological process, GO:0044179)
- B3A0M7: involved in, IDA PMID:22917879
- B3A0M3: involved in, IDA PMID:22917879
- B3A0M6: involved in, IDA PMID:22917879
